Set: TO175T
Species: Homo sapiens
Database: Harmonizome dataset CCLE Cell Line Gene Expression Profiles
Description: disease: lymphoma; Hodgkins disease (lymph node primary) (Cell Line Ontology, CLO_0009380)
Set type: cell line
Association: gene-cell line associations by differential expression of gene across cell lines
Measurement: gene expression by microarray

High expression (288):
WNT2, NGF, CXCL12, PI16, ADGRD1, SLIT3, FHIP2A, KLF4, ADRA2A, HSPB7, CRLF1, OR1A1, OSR1, NPR2, FOSB, CLEC3B, CD248, ISLR, MMP19, SNED1, ITGBL1, OR10C1, COMP, RGS7BP, DCN,
PRRX2, HSPG2, CCN3, COL16A1, FBLN1, KCNS2, SGCG, TNS2, ZBTB4, PRRT1, SYDE1, ZFP36, FAM43A, MN1, LIMS2, FOXE1, ABCA9, NR4A1, PODN, FRMPD4, TWIST2, PLXND1, KLF2, MOXD1, TNFRSF11B,
PTGIS, GSTM5, CSRNP1, SMAD7, CALHM2, FBLN2, LOC100506172, HAS1, COL15A1, PDGFRB, PGBD3, PHLDB1, SMAD6, CERCAM, VENTXP1, VASN, ELN, MFGE8, LRRC32, TP53I11, TSSK1B, A2M, SGCA, LIPJ, OLFM2,
EGR1, ENG, CDH11, CPZ, LINC00619, LRP1, ACTC1, LTBP2, COL5A1, ABCA8, COL5A3, HHIP, IRAG1, SBSPON, STK32B, SEMA3C, C11orf87, LINC00588, GREM2, HAPLN3, JUNB, RBMS3, MEDAG, EFEMP2, KANK2,
HSPB2, CDC42EP2, SCUBE3, ACAN, LINC00597, PLAC9, ATP10A, MRGPRF, COL1A2, ADAM33, PAMR1, RHBDF1, CSNK1A1P1, HECW2, EBF2, TRIML1, FREY1, HEG1, OSR2, FBN1, HOXC8, NKAPL, PLCL1, SYT15, PALM,
SLCO1C1, C1orf198, SERPING1, CCNYL1, NFATC4, C1R, CYB5R3, FXYD4, ADAMTS2, EHD2, TMEM119, ATF3, CMKLR2, HAO1, LSMEM2, ADAMTS1, DYNLT5, NPVF, CEMIP, NTN4, KRT35, NUMBL, PTX3, ABI3BP, ITGA8,
ICMT, SH3BGR, ADCY4, SYNPO2, RCVRN, FZD7, SULF1, TANGO6, LOC100130705, UBE2U, CCDC3, SNX33, PARD3B, KIF7, CLDN11, LOC100505474, PKD1, BMERB1, TIMP1, GKN2, ANP32D, ZNF423, C11orf96, ATOH8, FMOD,
FBLN5, LOC400620, RABGEF1, TMEM200A, RPL10, LOC100507165, PLPP3, ROR1, SFRP4, ATXN8OS, BST1, FNDC1, DNASE1L1, GCM2, FOS, RECK, METTL22, CDH13, GLI2, CCDC190, PAPPA2, ANGPTL1, PZP, FERMT2, TMEM220,
PKD2, TEX36, LOC100286925, IL6ST, MXRA8, GALNT1, MARVELD1, ADAMTS15, EGFLAM, SERPINA9, VSTM4, CRHBP, SERP2, EPS8, KAZALD1, PRAF2, MCMDC2, MYOZ2, SPOCK1, INMT, ERCC6, BCORP1, SEMA5A, EN1, CALHM5,
LRRN4CL, SAMD14, TTLL1, STGC3, MAP3K8, KLF6, PLCD1, NID2, CYGB, COL1A1, HOXC6, ALPK2, TK2, TRIOBP, LOC401134, COL6A2, POSTN, TRPC4, ADGRA2, GAL3ST4, ITPRIP, NMT2, LOC157273, EMX2OS, FN1,
HEBP1, LOC728392, BMP1, FZD4, PEAK1, CACNA1C, KRTAP2-2, KLHDC1, ZCCHC24, LUM, GLIS2, SBSN, PRRX1, PENK, TNS1, CTIF, KIR3DL1, PIK3R1, BGN, PRELP, SFRP2, HSD17B6, WTIP, FCRLB, CYP8B1,
LINC00312, TERB2, LMO7, ANKRD52, EVI5, LPAR1, FOXS1, MFAP5, P3H3, HSPB6, MYBPC3, ARSB, AHRR

Low expression (250):
RENBP, CDKL5, MUC15, CIMIP1, AMY2B, CD86, DEGS2, LOC100507419, MBL1P, DNAH9, DPY19L1P1, IRAG2, TM4SF20, CD244, TTC16, LOC100507534, H2AC17, MRTFB, DRD5, WBP2NL, HOMEZ, KIF13B, CFAP92, TMEM272, RNF208,
COX5B, SRSF9, USP12, SCAND2P, PPP1R13B, EPC1, R3HDML, HRC, GAL3ST2, LINC00475, FFAR2, H2BC7, RPL11, CREBZF, CRHR1, CDH26, SCP2D1, ADCY10, COX6C, MRPS9, MSI2, H4C5, C1QB, KRT25, MRPS34,
CHKA, MRPL21, POU2F1, COX7B, SRSF1, PSMB3, DDX18, NDUFS5, PFDN6, UBQLN3, DCLRE1A, LIMD2, TTR, CYRIB, SPMAP1, ZBTB8B, CITED4, SFXN4, RBM38, KCNK12, ABT1, MRPS5, NOP16, FOXH1, LSM7,
HORMAD1, STYXL2, NT5C3A, ZNF146, ZNF267, DNASE1L2, IRX4, SRPK1, RIPPLY1, EDAR, LRRC71, TMPRSS12, OSGIN2, EPB41, RGS14, MIF, NONO, SASH3, NOL12, RPL38, NDUFV1, PVALB, PIK3CG, MRPL42, BMP8B,
SIT1, BUD23, GCSAML, CRACDL, F5, APH1A, LOC100129917, LOC100506457, EXOSC5, ZNF417, RPS21, FOXD2, COA1, LY6H, STRBP, CLEC4M, LOC643355, ARRB2, AFMID, FAM241B, ARL16, TET3, MEGF11, DBP, ZRANB2,
MRPL44, IGKV4-1, CLPB, NDUFB9, ATF6B, LOC100505622, KHDC4, CALR3, PDP2, RASGEF1B, MED6, TIMM17B, H3C2, MRAP, PER3P1, TMTC4, DDX55, CARHSP1, MACROD2, LOC100507537, TSN, RSPH1, ISX, UGT1A6, GGA2,
VPS72, LARP4, KCNAB3, SLIRP, TMEM38B, CIMAP1D, RBM34, RGS9BP, LRCH3, RPS24, DUSP9, RPS6KA1, SPNS3, FLAD1, TNFRSF17, MRPS12, GPR101, GXYLT1, SAFB, CTAGE11P, ATP6V1A, PDCD2L, CDH15, MRPL30, NOPCHAP1,
MARCHF9, MTFP1, MRPS18B, CTAG2, GCG, KCND3, KLK6, SH2B2, EPX, RPS20, C5orf22, TMEM120B, GET4, NFYC, RAB3D, GPD1, NDUFB11, CCDC185, ADIPOQ, KCNMB1, STK40, MED18, SYCN, SELENOI, SNORA72,
ARHGAP27, TAF4, SLC1A6, CST9, PKD1L2, RCC2, SBK1, CRYBA2, APLN, PAFAH1B3, GKAP1, HMG20A, POLR2K, FAU, PSORS1C1, LOC100507560, TRMT112, CHRNA5, MYBPC1, PRELID3B, UQCR10, RDH12, LEP, IQCB1, LOC729296,
DEPDC4, CASP14, ANGPTL8, ARMC7, CCT3, DDX28, PDIA2, ALPL, PHF6, PCCB, ENO3, ISOC1, TXLNG, HNRNPH1, TFAM, MTF2, ETNK2, SYNGR2, EIF3B, PQBP1, PRAP1, CIMAP3, NKX2-2, ZFAND1, DKC1
